chemical compound accumulation: increased (sulfite)
Saccharomyces cerevisiae S288C, Saccharomyces Genome Database phenotype annotations

Parent terms: is a chemical compound accumulation: increased

Genes whose perturbation gives this phenotype (1):
- SSU1 (Ssu1p): null, classical genetics PMID:10870099
